Signaling by NOTCH3
Homo sapiens, Harmonizome dataset Reactome Pathways 2014

Link: http://www.reactome.org/PathwayBrowser/#/R-HSA-1980148
Set type: pathway

Genes (11):
- PSENEN (presenilin enhancer, gamma-secretase subunit)
- APH1B (aph-1B gamma-secretase subunit)
- NCSTN (nicastrin)
- JAG2 (jagged canonical Notch ligand 2)
- PSEN2 (presenilin 2)
- NOTCH3 (notch receptor 3)
- ADAM10 (ADAM metallopeptidase domain 10)
- DLL1 (delta like canonical Notch ligand 1)
- JAG1 (jagged canonical Notch ligand 1)
- DLL4 (delta like canonical Notch ligand 4)
- APH1A (aph-1A gamma-secretase subunit)
